Organism: Nakaseomyces glabratus CBS 138
Source: Gene Ontology annotations
Aspect: molecular function
Evidence codes: IEA electronic annotation

Genes annotated directly (1):
- CAGL0F00979g: enables, IEA

GO term: oxidized purine nucleobase lesion DNA N-glycosylase activity
Catalysis of the removal of oxidized purine bases by cleaving the N-C1' glycosidic bond between the oxidized purine and the deoxyribose sugar. The reaction involves the formation of a covalent enzyme-substrate intermediate. Release of the enzyme and free base by a beta-elimination or a beta, gamma-elimination mechanism results in the cleavage of the DNA backbone 3' of the apurinic (AP) site.
Identifier: GO:0008534
Synonyms: oxidized purine base lesion DNA N-glycosylase activity
Parent terms: is a oxidized base lesion DNA N-glycosylase activity
Child terms with annotated genes: 8-oxo-7,8-dihydroguanine DNA N-glycosylase activity (1)
